microRNA set: RPL41
Species: Homo sapiens
Database: miEAA, miRTarBase mature

microRNAs (94):
- hsa-miR-1256
- hsa-miR-1301-5p
- hsa-miR-148a-5p
- hsa-miR-188-3p
- hsa-miR-1914-5p
- hsa-miR-193a-5p
- hsa-miR-198
- hsa-miR-218-2-3p
- hsa-miR-2355-5p
- hsa-miR-2467-3p
- hsa-miR-3128
- hsa-miR-3168
- hsa-miR-323b-5p
- hsa-miR-324-5p
- hsa-miR-338-3p
- hsa-miR-3672
- hsa-miR-383-5p
- hsa-miR-3945
- hsa-miR-410-5p
- hsa-miR-4253
- hsa-miR-4257
- hsa-miR-4268
- hsa-miR-4285
- hsa-miR-4305
- hsa-miR-4330
- hsa-miR-4433a-5p
- hsa-miR-4436b-3p
- hsa-miR-4448
- hsa-miR-4524a-3p
- hsa-miR-4524b-3p
- hsa-miR-455-3p
- hsa-miR-4632-5p
- hsa-miR-4645-3p
- hsa-miR-4670-3p
- hsa-miR-4685-5p
- hsa-miR-4716-5p
- hsa-miR-4719
- hsa-miR-4720-5p
- hsa-miR-4751
- hsa-miR-4757-5p
- hsa-miR-4761-5p
- hsa-miR-4777-5p
- hsa-miR-4795-3p
- hsa-miR-4799-3p
- hsa-miR-494-5p
- hsa-miR-513a-5p
- hsa-miR-513b-3p
- hsa-miR-517-5p
- hsa-miR-518d-5p
- hsa-miR-518e-5p
- hsa-miR-518f-5p
- hsa-miR-519a-5p
- hsa-miR-519b-5p
- hsa-miR-519c-5p
- hsa-miR-520c-5p
- hsa-miR-522-5p
- hsa-miR-523-5p
- hsa-miR-526a-5p
- hsa-miR-544a
- hsa-miR-556-5p
- hsa-miR-5581-3p
- hsa-miR-5588-3p
- hsa-miR-5588-5p
- hsa-miR-5690
- hsa-miR-584-5p
- hsa-miR-6071
- hsa-miR-6077
- hsa-miR-634
- hsa-miR-6502-5p
- hsa-miR-663b
- hsa-miR-6717-5p
- hsa-miR-6729-3p
- hsa-miR-6735-5p
- hsa-miR-6738-3p
- hsa-miR-6744-3p
- hsa-miR-6769a-5p
- hsa-miR-6769b-5p
- hsa-miR-6772-3p
- hsa-miR-6796-3p
- hsa-miR-6828-3p
- hsa-miR-6837-5p
- hsa-miR-6847-5p
- hsa-miR-6862-5p
- hsa-miR-6864-3p
- hsa-miR-6868-5p
- hsa-miR-6878-3p
- hsa-miR-6879-5p
- hsa-miR-7108-5p
- hsa-miR-7113-5p
- hsa-miR-758-5p
- hsa-miR-767-3p
- hsa-miR-7843-5p
- hsa-miR-7854-3p
- hsa-miR-8076
